# MP_ABNORMAL_OTOLITHIC_MEMBRANE_MORPHOLOGY

Organism: Mus musculus
Source: MSigDB 2026.2.Mm, Mammalian Phenotype Ontology

any structural anomaly of the gelatinous membrane which is supported by the stereocilia of the hair cells of the maculae of the saccule and utriculus of the inner ear; adhering to its surface are numerous calciferous crystalline particles called otoliths (statoconia)

Members (32):
- Ap3d1 (adaptor-related protein complex 3, delta 1 subunit)
- Atf2 (activating transcription factor 2)
- Atg4b (autophagy related 4B, cysteine peptidase)
- Atg5 (autophagy related 5)
- Atp2b2 (ATPase, Ca++ transporting, plasma membrane 2)
- Atp6v0a4 (ATPase, H+ transporting, lysosomal V0 subunit A4)
- Atp6v1b1 (ATPase, H+ transporting, lysosomal V1 subunit B1)
- Bloc1s5 (biogenesis of lysosomal organelles complex-1, subunit 5, muted)
- Bloc1s6 (biogenesis of lysosomal organelles complex-1, subunit 6, pallidin)
- Cachd1 (cache domain containing 1)
- Cdh23 (cadherin related 23 (otocadherin))
- Cyba (cytochrome b-245, alpha polypeptide)
- Espn (espin)
- Foxi1 (forkhead box I1)
- Kcne1 (potassium voltage-gated channel, Isk-related subfamily, member 1)
- Kcnq1 (potassium voltage-gated channel, subfamily Q, member 1)
- Kit (Kit proto-oncogene receptor tyrosine kinase)
- Lmx1a (LIM homeobox transcription factor 1 alpha)
- Myo6 (myosin VI)
- Nox3 (NADPH oxidase 3)
- Noxo1 (NADPH oxidase organizer 1)
- Oc90 (otoconin 90)
- Otog (otogelin)
- Otop1 (otopetrin 1)
- Pcdh15 (protocadherin 15)
- S1pr2 (sphingosine-1-phosphate receptor 2)
- Scarb2 (scavenger receptor class B, member 2)
- Slc26a4 (solute carrier family 26, member 4)
- Slc30a4 (solute carrier family 30 (zinc transporter), member 4)
- Tecta (tectorin alpha)
- Tmc1 (transmembrane channel-like gene family 1)
- Zeb1 (zinc finger E-box binding homeobox 1)

Exact source: MP:0002895
